# regulation of synapse assembly (GO:0051963)

Organism: Mus musculus
Source: miEAA, GO Annotations indirect mature

microRNAs (54):
- mmu-miR-3473a
- mmu-miR-3095-5p
- mmu-miR-3065-5p
- mmu-miR-15a-5p
- mmu-miR-3572-3p
- mmu-miR-17-5p
- mmu-miR-7b-5p
- mmu-miR-693-3p
- mmu-miR-541-5p
- mmu-miR-680
- mmu-miR-106a-5p
- mmu-miR-362-3p
- mmu-miR-882
- mmu-miR-185-5p
- mmu-miR-30e-5p
- mmu-miR-27b-3p
- mmu-miR-324-3p
- mmu-miR-374c-5p
- mmu-miR-381-3p
- mmu-miR-20b-5p
- mmu-miR-190a-5p
- mmu-miR-20a-5p
- mmu-miR-181a-5p
- mmu-miR-466q
- mmu-miR-203-5p
- mmu-miR-2136
- mmu-miR-539-3p
- mmu-miR-9-5p
- mmu-miR-495-3p
- mmu-miR-690
- mmu-miR-106b-5p
- mmu-miR-466h-3p
- mmu-miR-34b-5p
- mmu-miR-327
- mmu-miR-1192
- mmu-miR-26a-5p
- mmu-miR-434-3p
- mmu-miR-340-5p
- mmu-miR-223-3p
- mmu-miR-329-3p
- mmu-miR-1958
- mmu-miR-451a
- mmu-miR-24-3p
- mmu-miR-204-5p
- mmu-miR-93-5p
- mmu-miR-218-5p
- mmu-miR-425-5p
- mmu-miR-3071-5p
- mmu-miR-5101
- mmu-miR-742-3p
- mmu-miR-136-5p
- mmu-miR-200a-3p
- mmu-let-7b-5p
- mmu-miR-149-5p
